MP:0002145 abnormal T cell differentiation
Mus musculus, Enrichr library MGI Mammalian Phenotype 2017

Set type: genes associated with a phenotype

Genes (93):
- Lcp2 (lymphocyte cytosolic protein 2)
- Ikzf1 (IKAROS family zinc finger 1)
- Kdelr1 (KDEL (Lys-Asp-Glu-Leu) endoplasmic reticulum protein retention receptor 1)
- Cbfb (core binding factor beta)
- Cd8b1 (CD8 subunit beta 1)
- Bcl11b (B cell leukemia/lymphoma 11B)
- Tcra (T cell receptor alpha chain)
- Stat2 (signal transducer and activator of transcription 2)
- Ptpn22 (protein tyrosine phosphatase, non-receptor type 22 (lymphoid))
- Cd3e (CD3 antigen, epsilon polypeptide)
- Bcl11a (BCL11 transcription factor A)
- Ccr9 (C-C motif chemokine receptor 9)
- Notch1 (notch 1)
- Foxp3 (forkhead box P3)
- Cd79a (CD79A antigen (immunoglobulin-associated alpha))
- Gata3 (GATA binding protein 3)
- Zfp335 (zinc finger protein 335)
- Kit (Kit proto-oncogene receptor tyrosine kinase)
- Havcr1 (hepatitis A virus cellular receptor 1)
- Fas (Fas cell surface death receptor)
- Id3 (inhibitor of DNA binding 3)
- Cux1 (cut-like homeobox 1)
- Skint1 (selection and upkeep of intraepithelial T cells 1)
- Malt1 (MALT1 paracaspase)
- Socs1 (suppressor of cytokine signaling 1)
- Snai2 (snail family zinc finger 2)
- Zeb1 (zinc finger E-box binding homeobox 1)
- Vav1 (vav guanine nucleotide exchange factor 1)
- Rasgrp1 (RAS guanyl releasing protein 1)
- Tcf7 (transcription factor 7, T cell specific)
- Tcf4 (transcription factor 4)
- Rorc (RAR-related orphan receptor gamma)
- Marchf1 (membrane associated ring-CH-type finger 1)
- Spi1 (Spi-1 proto-oncogene)
- Lck (lck proto-oncogene, Src family tyrosine kinase)
- Jak1 (Janus kinase 1)
- Cadm1 (cell adhesion molecule 1)
- Ptpn9 (protein tyrosine phosphatase, non-receptor type 9)
- Jak3 (Janus kinase 3)
- Lig4 (ligase IV, DNA, ATP-dependent)
- Ptprc (protein tyrosine phosphatase receptor type C)
- Zbtb1 (zinc finger and BTB domain containing 1)
- Ciita (class II transactivator)
- E2f2 (E2F transcription factor 2)
- Cd247 (CD247 antigen)
- Myb (Myb proto-oncogene, transcription factor)
- Icosl (icos ligand)
- Cbl (Cbl proto-oncogene)
- Stk4 (serine/threonine kinase 4)
- Bad (BCL2-associated agonist of cell death)
- Il7r (interleukin 7 receptor)
- Nfkb2 (nuclear factor of kappa light polypeptide gene enhancer in B cells 2, p49/p100)
- Satb1 (special AT-rich sequence binding protein 1)
- Cxcr4 (C-X-C motif chemokine receptor 4)
- Rag1 (recombination activating 1)
- Pgm3 (phosphoglucomutase 3)
- Ppp3cb (protein phosphatase 3, catalytic subunit, beta isoform)
- Prkdc (protein kinase, DNA activated, catalytic polypeptide)
- Ptcra (pre T cell antigen receptor alpha)
- Fasl (Fas ligand)
- Runx1 (runt related transcription factor 1)
- Mmp19 (matrix metallopeptidase 19)
- Lat (linker for activation of T cells)
- Tfap4 (transcription factor AP4)
- Dck (deoxycytidine kinase)
- Cd3g (CD3 antigen, gamma polypeptide)
- HLA-DQB1
- Lyl1 (lymphoblastomic leukemia 1)
- Il6 (interleukin 6)
- Zap70 (zeta-chain (TCR) associated protein kinase)
- Elf4 (E74 like ETS transcription factor 4)
- Aff1 (AF4/FMR2 family, member 1)
- Trp53bp1 (transformation related protein 53 binding protein 1)
- Bcl10 (B cell leukemia/lymphoma 10)
- Ptpn2 (protein tyrosine phosphatase, non-receptor type 2)
- Cd40lg (CD40 ligand)
- Traf3ip3 (TRAF3 interacting protein 3)
- Phf20 (PHD finger protein 20)
- Il6st (interleukin 6 signal transducer)
- Cd4 (CD4 antigen)
- Pik3cg (phosphatidylinositol-4,5-bisphosphate 3-kinase catalytic subunit gamma)
- Gfi1 (growth factor independent 1 transcription repressor)
- Cd8a (CD8 subunit alpha)
- Xrcc6 (X-ray repair cross complementing 6)
- Zbtb7b (zinc finger and BTB domain containing 7B)
- Tespa1 (thymocyte expressed, positive selection associated 1)
- Themis (thymocyte selection associated)
- Hnrnpll (heterogeneous nuclear ribonucleoprotein L-like)
- Foxn1 (forkhead box N1)
- Tcf12 (transcription factor 12)
- Il5ra (interleukin 5 receptor, alpha)
- Cdk6 (cyclin dependent kinase 6)
- Bcl2 (B cell leukemia/lymphoma 2)
